Organism: Escherichia coli K-12 MG1655
Source: iModulonDB, dataset precise815
Method: independent component analysis of an RNA expression compendium
Expression variance explained: 0.22%

Member genes:
- ynaM (b4744): Rac prophage; protein YnaM
- cspB (b1557): Qin prophage; cold shock-like protein CspB [Transcription]

iModulon: SG_ynaM iModulon
Category: Unknown
